Cell type: DLIT_148, allen brain
Species: Homo sapiens
Database: Human Reference Atlas ASCT+B tables
Located in: gray matter of forebrain
Organ: allen brain
References: Siletti, Kimberly et al. 2022. "Transcriptomic diversity of cell types across the adult human brain." bioRxiv. https://doi.org/10.1101/2022.10.12.511898; https://doi.org/10.1101/2022.10.12.511898

Gene markers (3):
- ADAMTS3 (ADAM metallopeptidase with thrombospondin type 1 motif 3)
- MCUB (mitochondrial calcium uniporter dominant negative subunit beta)
- POU6F2 (POU class 6 homeobox 2)
